# Pancreatic Neoplasm

Organism: Homo sapiens
Source: Harmonizome dataset DisGeNET Gene-Disease Associations
Set type: disease
Association: gene-disease associations curated from genetic association studies
Measurement: genetic association by data aggregation from genome-wide association and other genetic association studies

Genes (726):
A4GNT, AAGAB, ABCB1, ABCC2, ABCC3, ABCC5, ABO, ACCS, ACD, ACSS2, ACTB, ACVR1, ACVR1B, ACVRL1, ADAM8, ADGRG1, ADH5, ADI1, ADIPOQ, ADM, AGER, AGFG1, AGR2, AHR, AKR1B10,
AKT1, AKT2, ALB, ALDH1A1, ALDH2, ALK, ALOX15, ALOX5, AMACR, ANGPTL4, ANXA10, ANXA2, APC, APEX1, APLP2, APOBEC3B, APOC1, APOE, ARHGDIB, ARID1A, ARMC5, ARPC1A, ATG5, ATM, ATN1,
ATR, ATRX, AURKA, AURKB, AXL, B3GNT2, B3GNT6, BAG3, BAP1, BARD1, BAX, BBC3, BCAR1, BCL10, BCL2, BCL2L1, BECN1, BGLAP, BHLHA15, BHLHE22, BHLHE40, BIRC5, BMAL1, BMP4, BNIP3,
BRAF, BRCA1, BRCA2, BRIP1, BSG, BTK, BUB1, CA2, CA9, CACYBP, CALB2, CALR, CASP1, CASP3, CASP8, CAV1, CCK, CCKAR, CCKBR, CCL2, CCL20, CCL28, CCN1, CCN2, CCND1,
CCNE1, CCR6, CCR7, CD24, CD274, CD276, CD34, CD40, CD44, CD47, CDA, CDC25B, CDH1, CDK4, CDKN1B, CDKN1C, CDKN2A, CDKN2B, CDKN2D, CDX2, CEACAM5, CEACAM6, CEBPA, CFLAR, CHEK2,
CHGA, CHKA, CHMP1A, CHPT1, CHST15, CHUK, CIB1, CLCNKB, CLDN1, CLDN4, CLDN7, CLPTM1, CLPTM1L, CNR1, CNR2, COL11A2, COL14A1, COL18A1, COPS5, COX5A, COX8A, CPOX, CRMP1, CS, CSF1,
CSF2, CSF3, CSPG4, CST1, CST6, CTC1, CTNNA1, CTNNB1, CTNND1, CTSB, CTSD, CXCL12, CXCL14, CXCL16, CXCL8, CXCR2, CXCR4, CYP1A2, CYP2B6, DAPK2, DAXX, DCAF1, DCC, DCLK1, DCN,
DDIT3, DDR1, DENR, DHDDS, DHODH, DIABLO, DKC1, DKK3, DLG5, DNM1L, DNM2, DPP4, DPYD, DUSP1, DUSP4, DUSP6, DYSF, E2F1, EBAG9, ECT2, EEF1G, EFEMP1, EGF, EGFR, EHMT1,
EI24, EIF3F, EIF4A3, EIF5A, ELK3, EMD, ENG, ENTPD5, EP300, EPAS1, EPCAM, EPHB1, EPHB2, ERBB2, ERBB4, ERCC1, ERCC2, ESR1, ESRP1, ETAA1, ETS1, ETV4, EVA1A, EWSR1, EZH2,
EZR, F10, F2R, F2RL1, F2RL3, F3, FANCA, FANCC, FANCG, FAS, FASLG, FAT1, FBXW7, FGF10, FGF13, FGF2, FGF7, FGFR2, FHIT, FLI1, FLT1, FLT3LG, FLT4, FN1, FOXM1,
FOXO1, FOXO3, FOXP1, FUT2, FXYD3, FXYD5, GABBR1, GABPA, GABRB3, GADD45A, GAGE1, GAST, GATA3, GATA4, GATA5, GATA6, GATD3, GCG, GCGR, GDF15, GDNF, GEM, GH1, GHRH, GIPC1,
GJB2, GLI1, GLP1R, GLS, GLS2, GMNN, GNAS, GOLGA6A, GORASP1, GOT2, GP2, GPC1, GPER1, GPI, GSK3A, GSK3B, GSN, GSTP1, GUCY2F, H4C4, HDAC7, HDAC9, HES1, HGF, HGFAC,
HHIP, HIF1A, HK2, HMGA2, HMGB1, HMOX1, HNF1B, HP, HPSE, HRAS, HRNR, HSF1, HSP90AA1, HSPA5, ICAM1, ID1, IDO2, IER3, IFNA1, IFNA2, IFNA5, IFNAR1, IFNAR2, IFNB1, IFNG,
IGF1, IGF1R, IGF2BP2, IGFBP2, IHH, IKBKE, IL13, IL1A, IL1B, IL2, IL21, IL22, IL24, IL3, IL4, IL4R, IL6, IL6R, IL6ST, ILK, IRF2, IRS1, IRS2, ISG15, ITGA1,
ITGA2, ITGA6, ITGB1, JAK1, JAK2, JUN, KDM3A, KDM4A, KDM5B, KDR, KIF20A, KIT, KLF4, KLF5, KLK7, KMT2A, KMT2C, KRAS, KRT20, KRT8, KSR1, LCN2, LDHA, LDOC1, LGALS1,
LGALS3, LIF, LILRB4, LMO4, LOC102724023, LOX, LRPPRC, LSM1, LTB4R, LUM, LY6E, LYPLA1, LYVE1, MAG, MAGEA3, MAGED1, MAP2K4, MAP2K7, MAP3K1, MAP3K5, MAP4K1, MAPK1, MAPK14, MAPK3, MAPK8,
MARK2, MBD1, MC1R, MCAT, MCPH1, MDK, MDM2, MEN1, MET, MGAT4A, MGAT4B, MGMT, MIA, MITF, MME, MMP10, MMP14, MMP2, MMP26, MMP7, MMP9, MMRN1, MPO, MRC1, MRE11,
MSH2, MSLN, MSN, MSX2, MT-CO2, MTAP, MTHFR, MTOR, MTR, MTRR, MUC1, MUC13, MUC2, MUC4, MUC5AC, MUC6, MYC, NAT2, NBN, NCAM1, NCOA3, NDRG1, NDRG2, NEK8, NES,
NFATC1, NFE2L2, NFKB1, NFKBIA, NGFR, NHP2, NLRP2, NME1, NNMT, NOP10, NOTCH1, NOTCH3, NOX4, NPTX2, NQO1, NR1I2, NR4A1, NR5A2, NRAS, NRG1, NRP1, NRP2, NT5C1A, NT5DC3, NTRK1,
NTRK3, NTS, NTSR1, OAZ1, ODC1, OGFR, OGG1, ONECUT1, OSBPL5, OSM, P2RX7, P2RY2, PAK4, PALB2, PALD1, PALLD, PARN, PARP1, PARPBP, PAWR, PCNA, PDGFA, PDGFD, PDGFRB, PDHX,
PDX1, PER1, PFKFB3, PFKFB4, PHLDA1, PIK3CA, PIK3CB, PIK3CD, PIK3CG, PIM3, PKM, PLA2G15, PLAT, PLAU, PLAUR, PLEC, PLG, PLK1, PMAIP1, PMS1, POSTN, POT1, POTEF, PPARG, PPY,
PRKAR1A, PRKCD, PRKCZ, PRL, PRMT3, PROM1, PROX1, PRSS1, PSCA, PSD4, PTCH1, PTEN, PTF1A, PTGS2, PTH1R, PTHLH, PTN, PTPN11, PTTG1, RAB27B, RABL3, RAC1, RAD50, RAD51, RAD51C,
RAD51D, RALA, RALB, RALBP1, RAP1GAP, RARG, RB1, RBBP8, RCBTB1, RDX, RECK, REG4, RELA, RELN, RET, RETN, RHOC, RIOK3, RIPK1, RLN2, RNASEL, RNF43, ROCK1, RPAIN, RPL19,
RPS16, RRM1, RTEL1, RTRAF, RUNX3, S100A1, S100A10, S100A12, S100A4, S100A6, S100A8, S100B, S100P, SCT, SCTR, SDC1, SELP, SEMA3A, SEMA5A, SERPINB5, SERPINE1, SERPINE2, SETD2, SFN, SFRP1,
SFRP2, SFRP4, SFRP5, SHH, SIAH1, SIRT2, SIRT3, SKIL, SLC12A3, SLC16A1, SLC28A1, SLC29A1, SLC2A1, SLC35F6, SLC39A4, SLC52A2, SLC5A5, SLC5A8, SLC6A2, SLC7A11, SLIT2, SLPI, SMAD1, SMAD2, SMAD4,
SMAD7, SMO, SMURF1, SOCS1, SOD2, SORBS2, SOX15, SOX2, SOX9, SPARC, SPARCL1, SPINK1, SPOCK1, SPP1, SRC, SST, SSTR1, SSTR2, SSTR3, SSTR5, STAT3, STK11, STK33, SUGCT, SULF1,
SYCP1, SYT1, TACSTD2, TAGLN, TBC1D9, TEK, TERF2IP, TERT, TET1, TEX11, TFF1, TFF2, TFIP11, TFPI2, TFRC, TGFA, TGFB1, TGFB2, TGFBI, TGFBR1, TGFBR2, TGFBR3, TGM2, THBS1, TIAM1,
TIMP1, TINF2, TLR9, TM4SF5, TMEM97, TMSB4X, TNF, TNFRSF10B, TNFSF10, TOP1, TP53, TP63, TP73, TRAF2, TRIM33, TRPM8, TSC1, TSC2, TTK, TWIST1, TXN, TXNIP, TYMP, TYMS, UMPS,
UQCRFS1, USB1, UTRN, VAV1, VCAM1, VDR, VEGFA, VEGFB, VEGFC, VEGFD, VHL, VIP, VMP1, VTN, WNK1, WNT5A, WRAP53, WSB1, WT1, WWOX, WWTR1, XIAP, XRCC2, XRCC3, ZFR,
ZNRF3

Link: https://www.disgenet.org/browser/0/1/0/C0030297
